Gene set: Regulation by c-FLIP
Species: Homo sapiens
Database: Harmonizome dataset Reactome Pathways 2024
Link: https://reactome.org/PathwayBrowser/#/R-HSA-3371378
Set type: pathway
Association: protein-pathway associations from curated pathways
Measurement: association by literature curation

Genes (11):
TRAF2, TRADD, FAS, FADD, RIPK1, TNFSF10, FASLG, CASP8, CFLAR, TNFRSF10B, TNFRSF10A
